Organism: Homo sapiens
Source: miEAA, GO Annotations indirect mature

microRNAs (86):
hsa-miR-4712-3p, hsa-miR-588, hsa-miR-34a-5p, hsa-miR-5187-5p, hsa-miR-1227-5p, hsa-miR-1197, hsa-miR-103a-3p, hsa-miR-199a-3p, hsa-miR-6721-5p, hsa-miR-1264, hsa-miR-509-3-5p, hsa-miR-4509, hsa-miR-6757-5p, hsa-miR-940, hsa-miR-581, hsa-miR-222-5p, hsa-miR-4761-3p, hsa-miR-200a-3p, hsa-miR-4435, hsa-miR-3133, hsa-miR-1182, hsa-miR-3660, hsa-miR-3605-5p, hsa-miR-3675-5p, hsa-miR-378a-3p,
hsa-miR-16-5p, hsa-miR-605-3p, hsa-miR-128-2-5p, hsa-miR-211-3p, hsa-miR-3679-5p, hsa-miR-548az-5p, hsa-miR-124-3p, hsa-miR-6862-5p, hsa-miR-26b-5p, hsa-miR-6762-5p, hsa-miR-486-3p, hsa-miR-128-1-5p, hsa-miR-335-3p, hsa-miR-6845-5p, hsa-miR-4701-5p, hsa-miR-1255b-5p, hsa-miR-186-5p, hsa-miR-4526, hsa-miR-4441, hsa-miR-1179, hsa-miR-548t-5p, hsa-miR-3187-3p, hsa-miR-520d-3p, hsa-miR-5681a, hsa-miR-4672,
hsa-miR-4744, hsa-miR-192-5p, hsa-miR-4418, hsa-miR-141-3p, hsa-miR-509-5p, hsa-miR-302b-5p, hsa-miR-888-3p, hsa-miR-298, hsa-miR-6768-5p, hsa-miR-4253, hsa-miR-548n, hsa-miR-936, hsa-miR-1255a, hsa-miR-5000-3p, hsa-miR-302d-5p, hsa-miR-6877-5p, hsa-miR-1286, hsa-miR-193b-3p, hsa-miR-4436a, hsa-miR-215-5p, hsa-miR-9-5p, hsa-miR-1185-5p, hsa-miR-199b-3p, hsa-miR-4310, hsa-miR-2392,
hsa-miR-302c-5p, hsa-miR-3129-5p, hsa-miR-3622b-5p, hsa-miR-7157-5p, hsa-miR-4270, hsa-miR-5692a, hsa-miR-8063, hsa-miR-3158-5p, hsa-miR-6754-5p, hsa-miR-548s, hsa-miR-4789-5p

microRNA set: mammary gland epithelial cell proliferation (GO:0033598)
